GO term: positive regulation of signal transduction
Species: Schizosaccharomyces pombe
Database: Gene Ontology annotations
Description: Any process that activates or increases the frequency, rate or extent of signal transduction.
Identifier: GO:0009967
Synonyms: up regulation of signal transduction; up-regulation of signal transduction; upregulation of signal transduction
Parent terms: is a regulation of signal transduction; is a positive regulation of cell communication; is a positive regulation of signaling; is a positive regulation of response to stimulus
Regulates: positively regulates signal transduction
Child terms with annotated genes: positive regulation of intracellular signal transduction (49)
Aspect: biological process
Evidence codes: IBA biological aspect of ancestor

Genes annotated directly (1):
- cfh1 (chitin synthase regulatory factor-like Chr3): involved in, IBA

Further genes annotated to more specific terms (49):
- ark1 (aurora kinase)
- bhd1 (folliculin bhd1)
- cdc2 (cyclin-dependent protein kinase Cdk1/Cdc2)
- clp1 (Cdc14 family protein phosphatase Clp1)
- etd1 (Spg1-binding protein Etd1)
- fnp1 (folliculin complex subunit fnp1)
- gpa1 (G-protein alpha subunit)
- gtr1 (Gtr1/RagA G protein Gtr1)
- gtr2 (RagC/D GTPase Gtr2)
- lam2 (guanyl-nucleotide exchange factor Lam2)
- mak2 (phosphorelay sensor kinase Mak2)
- mak3 (phosphorelay sensor kinase Mak3)
- mam2 (pheromone p-factor receptor Mam2)
- map2 (P-factor pheromone Map2)
- map3 (pheromone M-factor receptor Map3)
- mcs4 (response regulator Mcs4)
- mfm1 (M-factor precursor Mfm1)
- mfm2 (M-factor precursor Mfm2)
- mfm3 (M-factor precursor Mfm3)
- mpr1 (histidine-containing response regulator phosphotransferase Mpr1)
- mtl2 (protein Mtl2)
- nro1 (protein Nro1)
- pck1 (protein kinase C (PKC)-like Pck1)
- pck2 (protein kinase C Pck2)
- pek1 (MAP kinase kinase Pek1)
- pib2 (zf-FYVE type zinc finger protein and glutamine sensor Pib2)
- plo1 (Polo kinase Plo1)
- pmk1 (MAP kinase Pmk1)
- ras1 (GTPase Ras1)
- rgf1 (RhoGEF family guanine nucleotide exchange factor Rgf1)
- rgp1 (protein sat1)
- rhb1 (Rheb GTPase Rhb1)
- rho1 (Rho family GTPase Rho1)
- rho2 (Rho family GTPase Rho2)
- ric1 (Rab-specific(Ryh1/Ypt6) Ric1-Rgp1 guanyl-nucleotide exchange factor subunit Ric1/Sat4)
- ryh1 (Rab family GTPase Ryh1)
- sea2 (SEACAT complex subunit Sea2)
- sea3 (SEA complex subunit Sea3)
- sea4 (GATOR2-SEACAT complex ubiquitin-protein ligase E3 subunit Sea4)
- sec13 (GATOR2-SEACAT complex/COPII-coated vesicle component/nuclear pore outer ring WD repeat protein Sec13)
- seh1 (GATOR2-SEACAT complex WD repeat subunit Seh1)
- shk1 (PAK-like kinase Shk1)
- sid4 (SIN component scaffold protein Sid4)
- ste4 (MAPK cascade adaptor protein Ste4)
- ste6 (RasGEF Ste6)
- ste7 (meiosis specific arrestin family membrane adaptor Ste7)
- tdh1 (glyceraldehyde-3-phosphate dehydrogenase Tdh1)
- tpx1 (thioredoxin peroxidase Tpx1)
- vam6 (guanyl-nucleotide exchange factor Vam6)
